CIITA
Homo sapiens, Harmonizome dataset Pathway Commons Protein-Protein Interactions

class II, major histocompatibility complex, transactivator. This gene encodes a protein with an acidic transcriptional activation domain, 4 LRRs (leucine-rich repeats) and a GTP binding domain. The protein is located in the nucleus and acts as a positive regulator of class II major histocompatibility complex gene transcription, and is referred to as the "master control factor" for the expression of these genes. The protein also binds GTP and uses GTP binding to facilitate its own transport into the nucleus. Once in the nucleus it does not bind DNA but rather uses an intrinsic acetyltransferase (AT) activity to act in a coactivator-like fashion. Mutations in this gene have been associated with bare lymphocyte syndrome type II (also known as hereditary MHC class II deficiency or HLA class II-deficient combined immunodeficiency), increased susceptibility to rheumatoid arthritis, multiple sclerosis, and possibly myocardial infarction. Several transcript variants encoding different isoforms have been found for this gene. [provided by RefSeq, Nov 2013] (NCBI Entrez Gene Database, 4261)

Link: http://www.ncbi.nlm.nih.gov/gene/4261
Set type: interacting protein
Association: protein-protein associations from low-throughput or high-throughput protein-protein interaction data
Measurement: association by data aggregation

Genes (30):
ACTB, CDK1, CUL3, GSK3B, GTF2B, H4C6, HDAC1, HDAC2, HDAC4, HDAC5, KAT2B, MAPK1, MAPK3, NCOA1, NFYB, POLR2A, PRKACA, PSMC2, PSMC3, PSMC5, RFX5, RFXANK, SIN3B, SIRT1, SMARCA4,
TAF6, TAF9, XPO1, ZXDA, ZXDC
